Organism: Homo sapiens
Source: miEAA, miRBase Seed family mature

microRNAs (1):
- hsa-miR-4695-3p

microRNA set: GAUCUCA
